GO term: isoleucine-tRNA ligase activity
Species: Danio rerio
Database: Gene Ontology annotations
Description: Catalysis of the reaction: L-isoleucine + ATP + tRNA(Ile) = L-isoleucyl-tRNA(Ile) + AMP + diphosphate + 2 H+.
Identifier: GO:0004822
Synonyms: isoleucyl-tRNA synthetase activity
Parent terms: is a aminoacyl-tRNA ligase activity
Aspect: molecular function
Evidence codes: IBA biological aspect of ancestor; IEA electronic annotation

Genes annotated directly (2):
- iars1 (isoleucyl-tRNA synthetase 1): enables, IEA; IBA
- iars2 (isoleucyl-tRNA synthetase 2, mitochondrial): enables, IEA
